Compound: Rhapontigenin
Species: Homo sapiens
Database: DSigDB
Evidence: ChEMBL activity

Targets (1):
- MGAM (maltase-glucoamylase)
